Neural
Rattus norvegicus, miEAA, TransmiR Tissues precursor

microRNAs (54):
- rno-mir-671
- rno-mir-191a
- rno-mir-499
- rno-mir-106b
- rno-mir-26b
- rno-mir-346
- rno-mir-186
- rno-mir-3546
- rno-mir-3068
- rno-mir-425
- rno-mir-582
- rno-mir-935
- rno-mir-3566
- rno-mir-6326
- rno-mir-149
- rno-mir-204
- rno-mir-93
- rno-mir-343
- rno-mir-421
- rno-mir-297
- rno-let-7i
- rno-mir-3571
- rno-mir-449c
- rno-mir-449a
- rno-mir-124-3
- rno-mir-1839
- rno-mir-3542-2
- rno-mir-872
- rno-mir-153
- rno-mir-128-1
- rno-mir-374
- rno-mir-344i
- rno-mir-22
- rno-mir-874
- rno-mir-146b
- rno-mir-103-1
- rno-mir-7b
- rno-mir-301a
- rno-mir-9b-2
- rno-mir-330
- rno-mir-361
- rno-mir-3099
- rno-mir-802
- rno-mir-133c
- rno-mir-1956
- rno-mir-709
- rno-mir-3064
- rno-mir-3569
- rno-mir-137
- rno-mir-25
- rno-mir-628
- rno-mir-32
- rno-mir-702
- rno-mir-338
